Mast-Cell Related Chemokines Signaling in Asthma
Homo sapiens, Enrichr library Elsevier Pathway Collection

Set type: genes taking part in a curated pathway
Resource: http://www.transgene.ru/disease-pathways/

Genes (30):
- AKT1 (AKT serine/threonine kinase 1)
- BAIAP2 (BAR/IMD domain containing adaptor protein 2)
- CCL11 (C-C motif chemokine ligand 11)
- CCR3 (C-C motif chemokine receptor 3)
- CDC42 (cell division cycle 42)
- CXCL10 (C-X-C motif chemokine ligand 10)
- CXCL6 (C-X-C motif chemokine ligand 6)
- CXCR1 (C-X-C motif chemokine receptor 1)
- CXCR3 (C-X-C motif chemokine receptor 3)
- GNA14 (G protein subunit alpha 14)
- GNA15 (G protein subunit alpha 15)
- GNAI2 (G protein subunit alpha i2)
- IL6 (interleukin 6)
- IQGAP1 (IQ motif containing GTPase activating protein 1)
- ITPR1 (inositol 1,4,5-trisphosphate receptor type 1)
- JAK2 (Janus kinase 2)
- KIT (KIT proto-oncogene, receptor tyrosine kinase)
- KITLG (KIT ligand)
- NFKBIA (NFKB inhibitor alpha)
- PDPK1 (3-phosphoinositide dependent protein kinase 1)
- PLCB1 (phospholipase C beta 1)
- PTPN11 (protein tyrosine phosphatase non-receptor type 11)
- RAC1 (Rac family small GTPase 1)
- RASGRF1 (Ras protein specific guanine nucleotide releasing factor 1)
- RHOA (ras homolog family member A)
- ROCK1 (Rho associated coiled-coil containing protein kinase 1)
- SRC (SRC proto-oncogene, non-receptor tyrosine kinase)
- STAT5A (signal transducer and activator of transcription 5A)
- VAV1 (vav guanine nucleotide exchange factor 1)
- WASF2 (WASP family member 2)
